# immunodeficiency 119

Organism: Rattus norvegicus
Source: Alliance of Genome Resources disease annotations
Evidence codes: IEA electronic annotation

A T cell, B cell, and NK cell deficiency that is characterized by the onset of recurrent upper and lower respiratory infections and warts in childhood and that has material basis in homozygous mutation in the ICOSLG gene on chromosome 21q22. Affected individuals are susceptible to chronic DNA-based viral infections, including HPV and HSV.

Associated genes (1):
- Icoslg (inducible T-cell co-stimulator ligand): implicated via orthology, IEA based on ICOSLG (Hsa)

Identifier: DOID:0061085
Synonyms: IMD119
Parent terms: is a autosomal recessive disease; is a T cell, B cell, and NK cell deficiency
